Pathway: nalbuphine pharmacodynamics pathway
Species: Homo sapiens
Database: Rat Genome Database Pathway Ontology annotations
Description: The pathway of nalbuphine-target interaction and of the biochemical or physiological responses to drug. Genetic variations can cause differences in the response of the organism to the drug.
Identifier: PW:0001921
Parent terms: is a nalbuphine drug pathway
Evidence codes: EXP inferred from experiment

Genes annotated directly: EXP from SMPDB (31):
- ADRA1A (adrenoceptor alpha 1A)
- ATP1A1 (ATPase Na+/K+ transporting subunit alpha 1)
- ATP1A2 (ATPase Na+/K+ transporting subunit alpha 2)
- ATP1A3 (ATPase Na+/K+ transporting subunit alpha 3)
- ATP1A4 (ATPase Na+/K+ transporting subunit alpha 4)
- ATP1B1 (ATPase Na+/K+ transporting subunit beta 1)
- ATP1B2 (ATPase Na+/K+ transporting subunit beta 2)
- ATP1B3 (ATPase Na+/K+ transporting subunit beta 3)
- ATP1B4 (ATPase Na+/K+ transporting family member beta 4)
- CACNA1A (calcium voltage-gated channel subunit alpha1 A)
- CACNA2D2 (calcium voltage-gated channel auxiliary subunit alpha2delta 2)
- CACNB1 (calcium voltage-gated channel auxiliary subunit beta 1)
- CHRNA4 (cholinergic receptor nicotinic alpha 4 subunit)
- CHRNB2 (cholinergic receptor nicotinic beta 2 subunit)
- DRD1 (dopamine receptor D1)
- FXYD2 (FXYD domain containing ion transport regulator 2)
- GRIN1 (glutamate ionotropic receptor NMDA type subunit 1)
- GRIN2A (glutamate ionotropic receptor NMDA type subunit 2A)
- GRIN3A (glutamate ionotropic receptor NMDA type subunit 3A)
- HTR1A (5-hydroxytryptamine receptor 1A)
- KCND2 (potassium voltage-gated channel subfamily D member 2)
- KCNIP2 (potassium voltage-gated channel interacting protein 2)
- OPRK1 (opioid receptor kappa 1)
- OPRM1 (opioid receptor mu 1)
- PCSK2 (proprotein convertase subtilisin/kexin type 2)
- POMC (proopiomelanocortin)
- SCN10A (sodium voltage-gated channel alpha subunit 10)
- SCN1B (sodium voltage-gated channel beta subunit 1)
- SLC6A2 (solute carrier family 6 member 2)
- SLC6A3 (solute carrier family 6 member 3)
- SLC6A4 (solute carrier family 6 member 4)
